Organism: Homo sapiens
Source: Harmonizome dataset HMDB Metabolites of Enzymes
Set type: metabolite
Association: protein-metabolite associations by manual literature curation
Measurement: association by literature curation

Genes (34):
- APOA1 (apolipoprotein A1)
- PNLIPRP1 (pancreatic lipase related protein 1)
- LIPG (lipase G, endothelial type)
- MGLL (monoglyceride lipase)
- MOGAT1 (monoacylglycerol O-acyltransferase 1)
- APOA4 (apolipoprotein A4)
- LIPE (lipase E, hormone sensitive type)
- PLB1 (phospholipase B1)
- MOGAT3 (monoacylglycerol O-acyltransferase 3)
- CETP (cholesteryl ester transfer protein)
- CPT1B (carnitine palmitoyltransferase 1B)
- MTTP (microsomal triglyceride transfer protein)
- LIPC (lipase C, hepatic type)
- LPL (lipoprotein lipase)
- APOB (apolipoprotein B)
- PNPLA3 (patatin like domain 3, 1-acylglycerol-3-phosphate O-acyltransferase)
- PNLIPRP2 (pancreatic lipase related protein 2 (gene/pseudogene))
- PNLIP (pancreatic lipase)
- P4HB (prolyl 4-hydroxylase subunit beta)
- APOA5 (apolipoprotein A5)
- CEL (carboxyl ester lipase)
- MOGAT2 (monoacylglycerol O-acyltransferase 2)
- CPT2 (carnitine palmitoyltransferase 2)
- APOC3 (apolipoprotein C3)
- CES1 (carboxylesterase 1)
- CD36 (CD36 molecule (CD36 blood group))
- APOE (apolipoprotein E)
- CPT1A (carnitine palmitoyltransferase 1A)
- DGAT1 (diacylglycerol O-acyltransferase 1)
- SLC27A1 (solute carrier family 27 member 1)
- PNPLA4 (patatin like domain 4, phospholipase and triacylglycerol lipase)
- LIPA (lipase A, lysosomal acid type)
- LIPF (lipase F, gastric type)
- DGAT2 (diacylglycerol O-acyltransferase 2)

Gene list: TG(24:1(15Z)/20:1(11Z)/22:6(4Z,7Z,10Z,13Z,16Z,19Z))
Link: http://www.hmdb.ca/metabolites/HMDB52107
